GUCY1A2 (Homo sapiens): relations recorded in MSigDB transcription factor motif sets

GUCY1A2 has its expression controlled by EGR2; EGR4; FOXO4; GTF3A; MAX; MYC.